# EEF2

Organism: Homo sapiens
Source: Harmonizome dataset Pathway Commons Protein-Protein Interactions
Set type: interacting protein
Association: protein-protein associations from low-throughput or high-throughput protein-protein interaction data
Measurement: association by data aggregation

eukaryotic translation elongation factor 2. This gene encodes a member of the GTP-binding translation elongation factor family. This protein is an essential factor for protein synthesis. It promotes the GTP-dependent translocation of the nascent protein chain from the A-site to the P-site of the ribosome. This protein is completely inactivated by EF-2 kinase phosporylation. [provided by RefSeq, Jul 2008] (NCBI Entrez Gene Database, 1938)

Genes (2091):
AAK1, AAMP, AARS1, ABAT, ABCC3, ABCD1, ABCD3, ABCE1, ABCF1, ABHD12, ABHD16A, ABLIM1, ABLIM3, ACAA1, ACACA, ACAD9, ACADM, ACADVL, ACAT1, ACER3, ACLY, ACO2, ACOT13, ACOT8, ACOX1,
ACP1, ACSL3, ACSL5, ACSM3, ACTA1, ACTA2, ACTB, ACTBL2, ACTC1, ACTG1, ACTG2, ACTN1, ACTN2, ACTN3, ACTN4, ACTR1B, ACTR2, ACTR3, ADAMTSL4, ADAR, ADK, ADRB2, AFDN, AFG3L2, AGL,
AGO1, AGO2, AGO3, AGPAT5, AGR2, AHCY, AHNAK, AHSA1, AHSG, AIFM1, AIMP1, AIMP2, AK2, AKAP8, AKR1C1, AKR7A2, ALAD, ALB, ALDH18A1, ALDH1B1, ALDH1L2, ALDH2, ALDH3A2, ALDH8A1, ALDH9A1,
ALDOA, ALDOC, ALG1, ALYREF, AMPD1, ANAPC1, ANAPC10, ANK2, ANKFY1, ANKHD1, ANKRD17, ANP32A, ANP32B, ANXA1, ANXA2, ANXA3, ANXA4, ANXA5, ANXA6, ANXA7, AP1B1, AP1G2, AP2A1, AP2A2, AP2B1,
AP2M1, AP2S1, AP3B1, AP3D1, APEH, APEX1, APMAP, APOBEC3B, APOBEC3C, APOE, APRT, ARAF, ARCN1, ARF1, ARF3, ARF4, ARF5, ARF6, ARFGEF2, ARG1, ARHGAP1, ARHGAP21, ARHGAP4, ARHGEF1, ARHGEF2,
ARHGEF4, ARHGEF6, ARHGEF7, ARL2, ARL8A, ARPC1A, ARPC2, ARPC3, ARPC4, ARPC5, ARPC5L, ARR3, ARRB1, ARRB2, ASAH1, ASNS, ASPH, ASS1, ATAD1, ATAD3A, ATAD3C, ATF2, ATG16L1, ATG3, ATG4A,
ATG4B, ATG7, ATIC, ATL3, ATP1A1, ATP1A2, ATP1A3, ATP1A4, ATP1B3, ATP2A1, ATP2A2, ATP2A3, ATP2B1, ATP2B2, ATP2B3, ATP2B4, ATP4A, ATP5F1A, ATP5F1B, ATP5F1C, ATP5F1D, ATP5ME, ATP5MF, ATP5MG, ATP5MK,
ATP5PB, ATP5PD, ATP5PF, ATP5PO, ATP6V1A, ATP6V1B2, ATP6V1G2, ATP6V1H, ATXN10, ATXN2L, AUP1, AURKA, AURKB, AZGP1, AZI2, BABAM2, BAG2, BAG4, BAG6, BASP1, BAX, BCAP31, BCAS2, BCKDHA, BCL2L2-PABPN1,
BCLAF1, BEND5, BLVRB, BMP2K, BOLA2, BRIX1, BROX, BSG, BUB3, BYSL, BZW1, BZW2, C18orf32, C1QBP, C3, C8orf33, CAB39L, CACYBP, CAD, CALCOCO2, CALM1, CALML5, CALR, CALU, CAMK1D,
CAMK2D, CAMK2G, CAMKK2, CAND1, CANX, CAP1, CAPN1, CAPN2, CAPN5, CAPNS1, CAPRIN1, CAPZA1, CAPZA2, CAPZB, CARD9, CARM1, CARS1, CASP7, CAT, CAVIN1, CBL, CBLB, CBR1, CBR3, CBS,
CBX3, CCAR1, CCDC124, CCDC47, CCDC8, CCDC85C, CCM2L, CCT2, CCT3, CCT4, CCT5, CCT6A, CCT7, CCT8, CD2AP, CD44, CD59, CDC37, CDC5L, CDC73, CDIPT, CDK1, CDK12, CDK13, CDK18,
CDK2, CDK20, CDK3, CDK4, CDK5, CDK6, CDK7, CDKN2A, CDSN, CELF2, CEP43, CEPT1, CFL1, CFL2, CHCHD3, CHCHD6, CHD4, CHI3L1, CHLSN, CHMP2A, CHMP4B, CHP1, CHTOP, CHUK, CIRBP,
CIZ1, CKAP4, CKAP5, CKB, CLGN, CLIC1, CLIC2, CLIC5, CLINT1, CLNS1A, CLPB, CLPP, CLPX, CLTA, CLTB, CLTC, CLTCL1, CNBP, CNDP2, CNN2, CNN3, CNOT1, CNOT10, CNOT11, CNOT3,
CNP, COA6, COASY, COLGALT1, COMT, COPA, COPB1, COPB2, COPE, COPG1, COPG2, COPRS, COPS4, COPS5, COPS6, COQ8A, CORO1B, CORO1C, CORO7, COX17, COX4I1, COX5A, COX6C, COXFA4, CPAP,
CPNE1, CPSF1, CPSF6, CPSF7, CPT1A, CPT2, CRKL, CS, CSDE1, CSE1L, CSNK1A1, CSNK1A1L, CSNK2A1, CSNK2A2, CSNK2B, CSTA, CSTB, CSTF3, CTNNA1, CTNNB1, CTNND1, CTPS1, CTPS2, CTSA, CTSB,
CTSD, CTSH, CTTN, CUL1, CUL2, CUL3, CUL4A, CUL4B, CUL5, CUL7, CUL9, CUTA, CYB5B, CYB5R3, CYC1, CYCS, CYFIP1, CYFIP2, CYP2C8, CYP4Z2P, CYRIA, CYRIB, DAB2, DAD1, DAGLB,
DAP3, DAPK3, DARS1, DAZAP1, DBN1, DCD, DCPH1, DCTN2, DDB1, DDOST, DDR1, DDX1, DDX17, DDX18, DDX20, DDX21, DDX24, DDX27, DDX39B, DDX3X, DDX41, DDX42, DDX47, DDX5, DDX6,
DECR1, DENND3, DES, DGAT2L7P, DGKE, DGKZ, DHCR24, DHCR7, DHRS7, DHRS7B, DHX15, DHX16, DHX29, DHX30, DHX36, DHX57, DHX8, DHX9, DIAPH1, DIMT1, DIS3, DISC1, DKC1, DLAT, DLD,
DLST, DNAAF4, DNAJA1, DNAJA2, DNAJA4, DNAJB1, DNAJC10, DNAJC11, DNAJC13, DNAJC7, DNAJC9, DNM1, DNM1L, DNM2, DNM3, DNMT1, DOCK7, DOCK8, DOK1, DOK7, DPF2, DPM1, DPM3, DPYSL2, DRG1,
DSC1, DSC2, DSG1, DSG4, DSP, DST, DTD1, DUT, DYNC1H1, DYNC1I2, DYNC1LI1, DYNC1LI2, DYNLL1, EBNA1BP2, ECH1, ECPAS, EDC4, EEF1A1, EEF1A1P5, EEF1A2, EEF1B2, EEF1D, EEF1G, EEF2K, EEF2KMT,
EFTUD2, EGFR, EIF2A, EIF2AK2, EIF2AK4, EIF2S1, EIF2S3, EIF3A, EIF3B, EIF3C, EIF3D, EIF3E, EIF3F, EIF3G, EIF3H, EIF3I, EIF3K, EIF3L, EIF3M, EIF4A1, EIF4A2, EIF4A3, EIF4B, EIF4E, EIF4G1,
EIF4G2, EIF4G3, EIF4H, EIF5, EIF5A, EIF5A2, EIF5AL1, EIF5B, EIF6, ELAVL1, ELMO2, ELOB, ELOC, ELP6, EMD, EMG1, ENO1, ENO2, EP300, EPB41, EPDR1, EPHA2, EPHA3, EPHX1, EPN1,
EPPK1, EPRS1, EPS15, EPS15L1, ERC1, ERCC4, ERGIC3, ERH, ERLIN1, ERLIN2, ERO1A, ERP29, ESD, ESYT1, ESYT2, ETF1, ETFA, EWSR1, EXOC3, EXOC5, EXOSC1, EXOSC10, EXOSC2, EXOSC3, EXOSC4,
EXOSC9, EZR, F7, F8, FAF2, FAM120A, FAM162A, FAM186B, FAM91A1, FANCD2, FANCI, FAR1, FARSA, FARSB, FASN, FAU, FBL, FBXO22, FBXO25, FBXO32, FBXW8, FCGBP, FDFT1, FEN1, FER,
FERMT2, FERMT3, FH, FIS1, FKBP1A, FKBP4, FKBP8, FLCN, FLG, FLG2, FLII, FLNA, FLNB, FLNC, FLOT1, FLOT2, FN1, FNIP1, FOXK1, FOXK2, FSCN1, FTO, FTSJ3, FUBP1, FUBP3,
FUS, FYCO1, G3BP1, G3BP2, G6PD, GABARAP, GABARAPL1, GABARAPL2, GAK, GALE, GALK1, GANAB, GAPDH, GAR1, GARS1, GART, GCN1, GDI2, GEMIN4, GEMIN5, GFAP, GFM1, GFPT1, GFPT2, GGH,
GID8, GIGYF1, GINS2, GLA, GLO1, GLRX3, GLS, GLUD1, GLUD2, GM2A, GMDS, GMFB, GMPPA, GMPS, GNA12, GNA13, GNAI2, GNAI3, GNAL, GNAO1, GNAS, GNAT3, GNB1L, GNB2, GNB3,
GNB4, GNL3, GOLGA7, GOLGB1, GOT1, GP1BB, GPC4, GPC6, GPI, GPRC5A, GRB2, GRK2, GRK3, GRK5, GRPEL1, GRSF1, GRWD1, GSK3A, GSK3B, GSN, GSR, GSTK1, GSTM1, GSTM3, GSTO1,
GSTP1, GTF2B, GTF2I, GTF3C3, GTF3C4, GTF3C5, GTPBP4, GUCY2F, GYG1, GYS1, H1-0, H1-1, H1-10, H1-2, H1-4, H1-5, H1-6, H2AC1, H2AC19, H2AC21, H2AC4, H2AX, H2AZ2, H2BC11, H2BC12L,
H2BC13, H2BC17, H2BC21, H2BC3, H2BC9, H3-4, H3C2, H4C6, HACD3, HADHA, HADHB, HARS1, HAT1, HBA2, HBE1, HBG1, HBG2, HBZ, HDAC1, HDAC2, HDAC6, HDGF, HDHD5, HEATR1, HEATR3,
HEBP2, HELLS, HERC2, HIP1, HIP1R, HIPK4, HK1, HK2, HLA-B, HM13, HMGA1, HMGB1, HMGB2, HNRNPA0, HNRNPA1, HNRNPA2B1, HNRNPA3, HNRNPAB, HNRNPC, HNRNPCL1, HNRNPD, HNRNPDL, HNRNPF, HNRNPH1, HNRNPH2,
HNRNPH3, HNRNPK, HNRNPL, HNRNPM, HNRNPR, HNRNPU, HNRNPUL1, HNRNPUL2, HP1BP3, HPRT1, HRNR, HSD17B10, HSD17B12, HSD17B3, HSD17B4, HSDL2, HSP90AA1, HSP90AA2P, HSP90AA4P, HSP90AB1, HSP90AB2P, HSP90AB4P, HSP90B1, HSPA1B, HSPA1L,
HSPA4, HSPA4L, HSPA5, HSPA6, HSPA7, HSPA8, HSPA9, HSPB1, HSPBP1, HSPD1, HSPE1, HSPG2, HSPH1, HTATSF1, HTRA1, HUWE1, HYOU1, IARS1, IARS2, IDH1, IDH2, IDI1, IDS, IGF2BP1, IGF2BP2,
IGF2BP3, IGF2R, IGHA1, IGHG1, IGHG2, IGHM, IGKC, IGKV1-5, IKBIP, IKBKB, IKBKE, IKBKG, IL20RA, ILF2, ILF3, ILK, ILKAP, IMMT, IMPDH2, INPP4B, INPPL1, IPO4, IPO5, IPO7, IPO8,
IPO9, IQCB1, IQGAP1, IQGAP2, IQGAP3, IQSEC1, IRAK1, IRGQ, IRS4, ISG15, IST1, ITGA2, ITGA4, ITGA5, ITGAV, ITGB1, ITGB2, ITGB4, ITPR3, ITSN2, JUP, KANK2, KARS1, KBTBD6, KCNAB1,
KCNH2, KCTD12, KEAP1, KHDRBS1, KHSRP, KIDINS220, KIF2A, KIF2C, KIF5A, KIF5B, KIF5C, KLC1, KLHL12, KPNA2, KPNB1, KRT1, KRT10, KRT13, KRT14, KRT15, KRT16, KRT17, KRT18, KRT19, KRT2,
KRT24, KRT27, KRT3, KRT31, KRT33B, KRT35, KRT4, KRT5, KRT6A, KRT6B, KRT6C, KRT7, KRT71, KRT75, KRT76, KRT77, KRT78, KRT8, KRT80, KRT82, KRT85, KRT9, KRTCAP2, KTN1, KYAT3,
KYNU, L1RE1, LAMB2, LAMP1, LANCL1, LARP1, LARP4B, LARS1, LAS1L, LASP1, LBR, LCP1, LDHA, LDHAL6A, LDHB, LEO1, LETM1, LETM2, LGALS1, LGALS3BP, LGALS4, LGALS7B, LGMN, LGR4, LIMA1,
LIN7A, LLGL1, LMAN1, LMAN2, LMNA, LMNB1, LMO7, LONP1, LPCAT1, LPCAT2, LRBA, LRPPRC, LRRC15, LRRC47, LRRC59, LRRC8C, LRRFIP2, LRRK2, LSM12, LSM2, LSM3, LTV1, LUC7L2, LUZP1, LYAR,
LYPLA1, LYPLA2, LYPLAL1, LYZ, M6PR, MACF1, MACROD1, MACROH2A1, MAD2L1, MAGED2, MAGOH, MAIP1, MAP1A, MAP1B, MAP1LC3A, MAP1LC3B, MAP1S, MAP2K3, MAP2K6, MAP3K11, MAP4, MAP7D1, MAPK1, MAPK13, MAPK14,
MAPK8, MAPKAPK2, MAPKAPK3, MAPRE1, MARCKS, MARCKSL1, MARK2, MARK3, MARK4, MARS1, MAT2A, MATR3, MAX, MAZ, MBNL1, MCCC2, MCM2, MCM3, MCM4, MCM5, MCM6, MCM7, MDH1, MDH2, MDM2,
MDN1, MED14, MELK, MEMO1, MIF, MKNK1, MKNK2, MLEC, MLF2, MLH1, MLLT11, MLLT3, MMP2, MMRN1, MMS19, MOB1A, MOGS, MORF4L1, MORF4L2, MOV10, MPP1, MPP2, MPRIP, MRE11, MRPL13,
MRPL19, MRPL43, MRPS11, MRPS14, MRPS22, MRPS23, MRPS28, MRPS34, MRPS5, MRPS6, MRTO4, MSH2, MSH5, MSH6, MSN, MTA2, MTAP, MTHFD1, MTHFD1L, MTHFD2, MTPN, MTR, MTREX, MUC2, MVP,
MYBBP1A, MYCBP2, MYDGF, MYG1, MYH10, MYH14, MYH9, MYL1, MYL12A, MYL12B, MYL4, MYL6, MYO18A, MYO1A, MYO1B, MYO1C, MYO1D, MYO1E, MYO1F, MYO3B, MYO6, NAA10, NAA15, NAA38, NACA,
NAE1, NANS, NAP1L1, NAP1L4, NAPA, NAPG, NARS1, NASP, NAT1, NAT10, NBR1, NCAPG, NCBP1, NCF4, NCKAP1L, NCLN, NCOA5, NCOA7, NCSTN, NDFIP2, NDRG1, NDUFA13, NDUFA2, NDUFA5, NDUFA8,
NDUFA9, NDUFAF3, NDUFAF4, NDUFB4, NDUFS1, NDUFS3, NDUFS7, NDUFS8, NDUFV2, NEB, NECAP2, NEDD4, NEDD8, NEK1, NEK9, NEXN, NFKB1, NHERF1, NHP2, NIBAN1, NIF3L1, NIP7, NIPSNAP1, NIPSNAP2, NKRF,
NKTR, NME1, NME2, NME2P1, NOC3L, NOLC1, NOM1, NOMO1, NOMO2, NOMO3, NONO, NOP10, NOP2, NOP56, NOP58, NPEPPS, NPM1, NQO1, NQO2, NRDC, NSDHL, NSF, NSMAF, NSRP1, NSUN2,
NT5C3B, NTPCR, NUAK1, NUCLEOLIN, NUDC, NUDT1, NUDT16L1, NUDT21, NUMA1, NUP107, NUP133, NUP155, NUP160, NUP188, NUP205, NUP210, NUP214, NUP62, NUP88, NUP93, NXF1, OAT, OBSL1, OGDH, OGDHL,
OLA1, OPA1, OPLAH, ORC2, OSBPL8, OTUB1, OTULINL, OXSR1, P4HB, PA2G4, PABPC1, PABPC3, PABPC4, PABPN1, PACS1, PAFAH1B2, PAFAH1B3, PAICS, PAIP2, PAK2, PARK7, PARP1, PARP12, PARVA, PAWR,
PCBD1, PCBP1, PCBP2, PCBP3, PCK2, PCM1, PCMT1, PCNA, PCYOX1, PDAP1, PDCD10, PDCD5, PDCD6, PDCD6IP, PDHA1, PDHB, PDIA3, PDIA4, PDIA6, PDLIM5, PDLIM7, PDPK1, PDXK, PEBP1, PEF1,
PELP1, PES1, PFAS, PFDN2, PFKFB3, PFKL, PFKP, PFN1, PFN2, PGAM1, PGAM2, PGAM4, PGAM5, PGD, PGK1, PGM2, PGM3, PGRMC1, PGRMC2, PHB1, PHB2, PHF5A, PHGDH, PI4KA, PIAS1,
PIAS2, PICALM, PIGK, PIK3CA, PIK3R2, PIM1, PIN1, PIP, PKLR, PKM, PKN1, PKN2, PKP1, PLAA, PLCB3, PLEC, PLIN3, PLOD1, PLOD3, PLPP2, PLRG1, PLS1, PLS3, PMS2, PMVK,
PNKD, PNP, POF1B, POFUT2, POLD1, POLDIP2, POLR1A, POLR1B, POLR1C, POLR1F, POLR2A, POLR2B, POLR2C, POLR2E, POLR2H, POTEKP, POU5F1, PPA1, PPA2, PPIA, PPIB, PPID, PPIF, PPIH, PPIL1,
PPL, PPM1A, PPM1B, PPM1G, PPP1CA, PPP1CB, PPP1CC, PPP1R12A, PPP1R9B, PPP2CA, PPP2CB, PPP2R1A, PPP2R1B, PPP2R2A, PPP2R2B, PPP2R2D, PPP2R5C, PPP2R5E, PPP3CA, PPP3CB, PPP5C, PPP6C, PPP6R3, PPT1, PRDX1,
PRDX2, PRDX3, PRDX4, PRDX5, PRDX6, PRH2, PRKAA1, PRKAA2, PRKAB1, PRKAB2, PRKACA, PRKACB, PRKAG1, PRKAG2, PRKAR2A, PRKCA, PRKCB, PRKCD, PRKCI, PRKCSH, PRKCZ, PRKD1, PRKDC, PRMT1, PRMT5,
PRPF19, PRPF3, PRPF38B, PRPF39, PRPF4, PRPF6, PRPF8, PRPH, PRPS2, PRR4, PRRC2C, PRXL2A, PSAT1, PSMA1, PSMA2, PSMA3, PSMA4, PSMA5, PSMA6, PSMA7, PSMB1, PSMB2, PSMB3, PSMB4, PSMB5,
PSMC1, PSMC2, PSMC3, PSMC4, PSMC5, PSMC6, PSMD1, PSMD11, PSMD12, PSMD13, PSMD14, PSMD2, PSMD3, PSMD4, PSMD5, PSMD6, PSMD7, PSMD9, PSME3, PSMG1, PSMG2, PSPC1, PTBP1, PTCD3, PTGDS,
PTGES3, PTGS2, PTK2B, PTMA, PTP4A2, PTPN1, PTPN11, PTPN23, PTPRH, PTRH2, PUF60, PUM1, PURA, PUS1, PWP1, PYCR1, PYCR3, PYGB, PYGL, QARS, QKI, QPCT, RAB10, RAB11A, RAB11B,
RAB11FIP5, RAB14, RAB15, RAB18, RAB1A, RAB1B, RAB21, RAB2A, RAB2B, RAB33B, RAB35, RAB39A, RAB3GAP2, RAB5C, RAB6A, RAB7A, RABGAP1, RAC1, RAC2, RACGAP1, RACK1, RAD23A, RAD23B, RAD50, RAE1,
RAI14, RALA, RALY, RAN, RANBP1, RANBP2, RANBP6, RANBP9, RANGAP1, RAP1A, RAP1B, RAP2B, RAP2C, RAPGEFL1, RARS1, RASSF1, RASSF5, RAVER1, RBBP4, RBBP6, RBBP7, RBM10, RBM12, RBM12B, RBM14,
RBM15, RBM15B, RBM22, RBM28, RBM3, RBM34, RBM39, RBM4, RBM4B, RBM8A, RBMX, RBMXL2, RBX1, RCBTB1, RCC1, RCC2, RCN2, RDX, RFC1, RFC2, RFC4, RFC5, RFT1, RHOC, RHOT2,
RIN2, RNF2, RNH1, RNMT, RNPEP, RNPS1, RO60, RPA1, RPA2, RPF2, RPL10, RPL10A, RPL10L, RPL11, RPL12, RPL13, RPL13A, RPL14, RPL15, RPL17, RPL18, RPL18A, RPL19, RPL21, RPL22,
RPL23, RPL23A, RPL24, RPL26, RPL26L1, RPL27, RPL27A, RPL28, RPL29, RPL3, RPL30, RPL31, RPL32, RPL34, RPL35, RPL35A, RPL36, RPL37A, RPL38, RPL4, RPL5, RPL6, RPL7, RPL7A, RPL7L1,
RPL8, RPLP0, RPLP1, RPLP2, RPN1, RPN2, RPS10, RPS11, RPS12, RPS13, RPS14, RPS15, RPS15A, RPS16, RPS17, RPS18, RPS19, RPS2, RPS20, RPS21, RPS23, RPS24, RPS25, RPS26, RPS27,
RPS28, RPS29, RPS3, RPS3A, RPS4X, RPS4Y1, RPS5, RPS6, RPS6KA1, RPS6KA2, RPS6KA3, RPS6KA4, RPS6KA6, RPS7, RPS8, RPS9, RPSA, RPTN, RRBP1, RRM1, RRP1, RRP1B, RRS1, RSL1D1, RSU1,
RTCB, RTN4, RTRAF, RUVBL1, RUVBL2, S100A10, S100A11, S100A16, S100A2, S100A6, S100A7, S100A8, S100A9, SACM1L, SAFB, SAFB2, SAG, SAMHD1, SAR1A, SAR1B, SARS1, SART3, SCAMP3, SCAP, SCCPDH,
SCFD2, SCIN, SCN1A, SCO2, SCRIB, SCYL1, SCYL2, SDC3, SDCBP, SDF4, SDHA, SDHB, SEC22B, SEC23A, SEC23B, SEC24A, SEC24B, SEC24C, SEC31A, SEC61A1, SEC61B, SEC63, SELENBP1, SEM1, SENP3,
SEPTIN2, SEPTIN7, SEPTIN9, SERBP1, SERPINB13, SERPINB2, SERPINB3, SERPINB4, SERPINB8, SERPINF1, SERPINH1, SET, SF1, SF3A1, SF3A3, SF3B1, SF3B2, SF3B3, SF3B4, SFN, SFPQ, SFXN1, SFXN2, SFXN3, SGPL1,
SH3BP1, SHC1, SHMT1, SHMT2, SIK2, SIK3, SIN3A, SIPA1, SKP1, SLC16A1, SLC1A5, SLC25A1, SLC25A10, SLC25A11, SLC25A12, SLC25A13, SLC25A18, SLC25A22, SLC25A23, SLC25A24, SLC25A3, SLC25A4, SLC25A5, SLC25A6, SLC2A1,
SLC37A4, SLC3A2, SLC7A5, SLFN5, SLIRP, SLK, SMAP1, SMAP2, SMARCA4, SMARCA5, SMARCB1, SMARCC1, SMARCC2, SMC1A, SMC4, SMCHD1, SMG1, SMG5, SMG7, SMG8, SMG9, SMU1, SMURF1, SNAP23, SND1,
SNRNP200, SNRNP27, SNRNP70, SNRPA, SNRPB, SNRPC, SNRPD1, SNRPD2, SNRPD3, SNRPE, SNRPF, SNRPG, SNU13, SNX3, SOS1, SPECC1, SPECC1L, SPIN1, SPIN3, SPINDOC, SPR, SPTAN1, SPTBN1, SPTLC1, SQOR,
SQSTM1, SRI, SRM, SRP14, SRP9, SRPK1, SRPRA, SRPRB, SRPX, SRRM2, SRRT, SRSF1, SRSF10, SRSF11, SRSF2, SRSF3, SRSF4, SRSF5, SRSF6, SRSF7, SRSF9, SSB, SSBP1, SSR1, SSR3,
SSR4, SSRP1, ST13, STAP2, STAT2, STAT3, STAT5B, STAU1, STBD1, STIP1, STK10, STK3, STK38, STK4, STMN1, STOM, STOML2, STON2, STRAP, STRBP, STRN, STRN3, STUB1, STX4, STXBP2,
STXBP3, SUB1, SUMO1, SUMO2, SUMO3, SUN2, SUPT16H, SUPT5H, SURF4, SV2A, SVIL, SYK, SYNCRIP, SYNE1, SYNGR1, SYNJ2BP, SYNPO, TAB1, TACSTD2, TAF15, TAGLN, TAGLN2, TANK, TAOK2, TARDBP,
TARS1, TARS2, TBC1D15, TBC1D2B, TBK1, TBKBP1, TCEAL1, TCERG1, TCOF1, TCP1, TDRD12, TECR, TEFM, TENM3, TEX10, TF, TFAM, TFG, TFRC, TGM1, TGM2, TGM3, THOC1, THOC6, THRAP3,
TIA1, TIAL1, TIMM10, TIMM23, TIMM44, TIMM50, TIMM9, TK1, TKT, TLN1, TM9SF2, TMC1, TMED10, TMED2, TMED9, TMEM109, TMEM160, TMEM205, TMEM33, TMOD3, TMPO, TMSB4X, TMX1, TNIK, TNK1,
TNK2, TNPO1, TNPO2, TNPO3, TNRC6B, TNS2, TOMM22, TOMM34, TOMM70, TOP1, TOP2A, TOR1AIP1, TP53, TP53BP1, TPI1, TPM1, TPM2, TPM3, TPM4, TPP1, TPR, TPRG1L, TRA2A, TRABD, TRADD,
TRAF1, TRAFD1, TRAP1, TRIM21, TRIM23, TRIM25, TRIM28, TRIM41, TRIM45, TRIP13, TRPM7, TRPV4, TSLIG3A, TSPAN10, TSPYL4, TSR1, TSR2, TTBK2, TTC1, TTC9C, TTI1, TTLL12, TTN, TUBA1A, TUBA1B,
TUBA1C, TUBA3C, TUBA4A, TUBA8, TUBAL3, TUBB, TUBB1, TUBB2A, TUBB3, TUBB4A, TUBB4B, TUBB6, TUBB8, TUBG1, TUFM, TUT4, TXN, TXN2, TXNDC5, TYMP, TYMS, U2AF1, U2AF2, U2SURP, UACA,
UBA1, UBA5, UBA52, UBA7, UBAP2L, UBB, UBC, UBD, UBE2C, UBE2L3, UBE2M, UBE2N, UBE2NL, UBE3C, UBE4B, UBL4A, UBL5, UBR4, UBR5, UCHL5, UCK2, UFL1, UGDH, ULK3, UNC80,
UPF1, UPF2, UQCRC1, UQCRC2, USP11, USP15, USP26, USP28, USP39, USP7, UTP18, VAMP3, VAMP8, VAPA, VARS1, VASP, VAT1, VAV2, VAV3, VCAM1, VCL, VCP, VDAC1, VDAC2, VDAC3,
VIM, VPS26A, VPS28, VPS35, VPS45, VPS4A, VPS51, VSIG8, VTA1, VTN, WASF1, WASF2, WASHC5, WBP2, WDFY3, WDR1, WDR11, WDR26, WDR36, WDR45B, WDR48, WDR5, WDR62, WDR77, XPNPEP3,
XPO1, XPO4, XPO5, XPO7, XPOT, XRCC4, XRCC5, XRCC6, XRN2, YAE1, YARS1, YBEY, YBX1, YBX3, YES1, YLPM1, YME1L1, YTHDC2, YTHDF2, YWHAB, YWHAE, YWHAG, YWHAH, YWHAQ, YWHAZ,
ZC3H4, ZC3HAV1L, ZCCHC8, ZER1, ZMPSTE24, ZNF207, ZNF281, ZNF326, ZNF510, ZNF638, ZNFX1, ZNG1F, ZRANB2, ZW10, ZWILCH, ZYX

Link: http://www.ncbi.nlm.nih.gov/gene/1938
